PMC7573103 F3
Homo sapiens, Enrichr library PFOCR Pathways 2023

Study: PMC7573103
Set type: genes read from a pathway figure of a published paper
Resource: https://pfocr.wikipathways.org/

Genes (9):
- MYC (MYC proto-oncogene, bHLH transcription factor)
- LRP5 (LDL receptor related protein 5)
- CAT (catalase)
- LRP6 (LDL receptor related protein 6)
- CCND1 (cyclin D1)
- APC (APC regulator of Wnt signaling pathway)
- GSK3B (glycogen synthase kinase 3 beta)
- PTGS2 (prostaglandin-endoperoxide synthase 2)
- MTOR (mechanistic target of rapamycin kinase)
